# cis-Golgi network membrane

Organism: Homo sapiens
Source: Gene Ontology annotations
Aspect: cellular component
Evidence codes: IBA biological aspect of ancestor; IDA direct assay; IEA electronic annotation; ISS sequence or structural similarity

The lipid bilayer surrounding any of the compartments that make up the cis-Golgi network.

Genes annotated directly (10):
- VPS13B (vacuolar protein sorting 13 homolog B): located in, IDA PMID:21865173
- TRAPPC3 (trafficking protein particle complex subunit 3): is active in, IBA
- HLA-G (major histocompatibility complex, class I, G): located in, IDA PMID:12582157
- GPR108 (G protein-coupled receptor 108): located in, ISS
- TRAPPC3L (trafficking protein particle complex subunit 3L): is active in, IBA
- RAB30 (RAB30, member RAS oncogene family): located in, IDA PMID:26771875
- RAB18 (RAB18, member RAS oncogene family): located in, IDA PMID:26063829
- RAB43 (RAB43, member RAS oncogene family): located in, IDA PMID:29069590
- PMEL (premelanosome protein): located in, IDA PMID:15096515
- PLEKHA8 (pleckstrin homology domain containing A8): is active in, IEA

Genes annotated directly: located in, ISS; IEA (4):
ATP2C1 BOK RNF183 TMEM165

Identifier: GO:0033106
Synonyms: cis Golgi network membrane
Parent terms: is a bounding membrane of organelle; part of cis-Golgi network
